Transcription factor: ARF9 (AT4G23980)
Species: Arabidopsis thaliana
Database: AGRIS AtRegNet

Confirmed direct targets, PMID 25533953 (11):
- CESA4 (cellulose synthase A4)
- IRX1 (cellulose synthase family protein)
- IRX3 (Cellulose synthase family protein)
- IRX6 (COBRA-like extracellular glycosyl-phosphatidyl inositol-anchored protein family)
- MYB46 (myb domain protein 46)
- MYB83 (myb domain protein 83)
- NAC083 (NAC domain containing protein 83)
- PAL4 (phenylalanine ammonia-lyase 4)
- PGSIP3 (plant glycogenin-like starch initiation protein 3)
- REV (Homeobox-leucine zipper family protein / lipid-binding START domain-containing protein)
- VND7 (vascular related NAC-domain protein 7)
